Structure: vasculature of prostate gland
Species: Mus musculus
Database: Alliance of Genome Resources curated wild-type expression
Identifier: EMAPA:30805
Parent terms: part of prostate gland
Aspect: anatomical structure

Genes expressed here (3):
- Kdm1a (lysine (K)-specific demethylase 1A): (TS28, RNA in situ)
- Cdh1 (cadherin 1): (TS28, immunohistochemistry) PMID:25968320
- Wnt9a (WNT family member 9A): (TS28, RNA in situ)
